Organism: Mus musculus
Source: MSigDB 2026.2.Mm, GO molecular function

Members (5):
Atr, Prkdc, Atm, Baz1b, Vrk1

Gene list: GOMF_HISTONE_H2AX_KINASE_ACTIVITY
histone H2AX kinase activity
Exact source: GO:0141003
